H2AB1 (Homo sapiens): relations recorded in curated interaction databases

H2AB1 interacts with APOBEC3A (BioGRID) [PMID 33961781]; BAG1 (BioGRID) [PMID 33961781]; C1QBP (BioGRID) [PMID 33961781]; CBX1 (BioGRID) [PMID 21888893]; CBX3 (BioGRID) [PMID 21888893]; CHCHD2 (BioGRID) [PMID 33961781]; CYBA (BioGRID) [PMID 33961781]; H1-1 (HPRD) [PMID 11266453]; H1-5 (HPRD) [PMID 11266453]; H2AB2 (BioGRID) [PMID 33961781]; H2AB3 (BioGRID) [PMID 33961781]; H2BC21 (HPRD) [PMID 11266453]; H3-4 (HPRD) [PMID 11266453]; LAS1L (BioGRID) [PMID 33961781]; LBR (BioGRID) [PMID 33961781]; LUC7L (BioGRID) [PMID 33961781]; MDC1 (BioGRID) [PMID 33961781]; MDM2 (BioGRID) [PMID 33961781]; NOL9 (BioGRID) [PMID 33961781]; NRDC (BioGRID) [PMID 33961781]; PELP1 (BioGRID) [PMID 33961781]; PPP2R5D (BioGRID) [PMID 33961781]; RAB15 (BioGRID) [PMID 33961781]; SENP3 (BioGRID) [PMID 33961781]; SERPINB4 (BioGRID) [PMID 33961781].
H2AB1 interacts with TEX10 (BioGRID) [PMID 33961781]; UBB (BioGRID) [PMID 33961781].